Organism: Homo sapiens
Source: Harmonizome dataset COMPARTMENTS Text-mining Protein Localization Evidence Scores
Set type: cellular component
Association: protein-cellular component associations from automated text-mining of biomedical literature
Measurement: association by text-mining

Genes (107):
VPS35, VPS29, SNX1, SNX2, VPS26A, WASHC1, WASH7P, WASH6P, VPS26B, SNX6, ANXA7, SORL1, SNX3, SERPINE2, SORT1, TBC1D5, SNX5, SNX4, SNX8, IGF2R, SNX27, VPS26C, BACE1, WLS, ANKRD50,
WASHC5, FGD6, ANKRD27, M6PR, DNAJC13, WAS, UBE2O, WASHC4, ENTR1, PTCHD3, RAB7A, EHD1, GPR107, PIGR, FKBP15, RAB29, DENND5A, SORCS3, GOLPH3, HGS, SORCS2, SNX31, ERGIC2, RAE1, STX16,
TSG101, GRK4, CTSD, AMPH, STX10, ATG9A, PGRMC1, PIGA, PI4K2A, VAC14, EEA1, TF, VPS45, RAB28, HOOK1, SNX17, TRIM27, TBC1D4, TFRC, PSAP, STX6, EGFR, STX17, LRRK2, CTSH,
SYPL1, CLASP1, BRMS1, BRMS1L, VPS36, USP8, NEDD4L, FURIN, PIK3C3, RAB11B, GGA2, RAB32, CLN5, NLGN2, GOLGA4, TGOLN2, SLC2A1, GGA3, BICD1, RAB43, DCTN1, CHMP6, STAM, EPS15, MUL1,
LGR5, PTCH1, OCRL, MFF, CLTC, TAMALIN, CLINT1

Gene list: retromer complex
A conserved multimeric membrane-associated complex involved in retrograde transport from endosomes to the Golgi apparatus. For example, the budding yeast retromer comprises Vps35p, Vps29p, Vps26p, Vps5p, and Vps17p. (Gene Ontology, GO_0030904)
